# PMC10313451-NIHMS1821833-supplement-Supplementary Material.pdf-19-NFKB2 NFKB2

Organism: Homo sapiens
Source: Enrichr library Rummagene transcription factors
Set type: gene sets mined from supplementary tables of open-access papers
Resource: https://rummagene.com/

Genes (38):
- ABTB2 (ankyrin repeat and BTB domain containing 2)
- ARMC9 (armadillo repeat containing 9)
- ASAH1 (N-acylsphingosine amidohydrolase 1)
- CASP4 (caspase 4)
- CASP5 (caspase 5)
- CLHC1 (clathrin heavy chain linker domain containing 1)
- CNNM2 (cyclin and CBS domain divalent metal cation transport mediator 2)
- CTSS (cathepsin S)
- ERO1B (endoplasmic reticulum oxidoreductase 1 beta)
- FNIP2 (folliculin interacting protein 2)
- GPCPD1 (glycerophosphocholine phosphodiesterase 1)
- HSPB8 (heat shock protein family B (small) member 8)
- LZTFL1 (leucine zipper transcription factor like 1)
- MCOLN3 (mucolipin TRP cation channel 3)
- METTL27 (methyltransferase like 27)
- MOCOS (molybdenum cofactor sulfurase)
- NAV2 (neuron navigator 2)
- PAFAH2 (platelet activating factor acetylhydrolase 2)
- PRSS1 (serine protease 1)
- PRSS16 (serine protease 16)
- PRSS2 (serine protease 2)
- PRSS3 (serine protease 3)
- PRSS3P2 (PRSS3 pseudogene 2)
- PWWP2B (PWWP domain containing 2B)
- RB1CC1 (RB1 inducible coiled-coil 1)
- RBCK1 (RANBP2-type and C3HC4-type zinc finger containing 1)
- RRAGD (Ras related GTP binding D)
- SAMD5 (sterile alpha motif domain containing 5)
- SRXN1 (sulfiredoxin 1)
- STEAP1 (STEAP family member 1)
- STEAP1B (STEAP family member 1B)
- STX3 (syntaxin 3)
- SYVN1 (synoviolin 1)
- TMEM45A (transmembrane protein 45A)
- TPRG1L (tumor protein p63 regulated 1 like)
- WDSUB1 (WD repeat, sterile alpha motif and U-box domain containing 1)
- ZBTB43 (zinc finger and BTB domain containing 43)
- ZSCAN20 (zinc finger and SCAN domain containing 20)

Study: PMC10313451
